taurochenodeoxycholic acid
Homo sapiens, Probes & Drugs

Targets (5):
- ABCB11 (ATP binding cassette subfamily B member 11): cellular pActivity 4.55
- ABCC4 (ATP binding cassette subfamily C member 4 (PEL blood group)): cellular pActivity 4.26
- GPBAR1 (G protein-coupled bile acid receptor 1): cellular pActivity 5.64
- NR1H4 (nuclear receptor subfamily 1 group H member 4): biochemical pActivity 5.52
- SLC10A2 (solute carrier family 10 member 2): cellular pActivity 5.21
